Disease: Downward slant of palpebral fissure
Species: Homo sapiens
Database: DisGeNET, all sources
UMLS: C0423110
Class: Finding

Score 0.1 to 0.3 (391):
AARS1, ABAT, ACO2, ACTB, ACTG1, AGTR2, AKT1, AMPD2, APC, ARVCF, ASCL1, ASPH, ATP6V1A, ATP6V1B2, ATP6V1E1, ATP7A, ATR, ATRX, BBS1, BBS2, BBS4, BGN, BMP2, BMPR1A, BRAF,
BUB1, BUB1B, CACNA1A, CACNA1B, CAMK2A, CBL, CDC42, CDH11, CENPE, CHD1, CHRNA7, CHRNG, CLCN4, CLTC, COL1A1, COL4A5, COL11A1, COL11A2, COMT, CREBBP, CTNND2, DDX3X, DHCR7, DHCR24, DHODH,
DLG3, DMD, DNM1, DYNC1H1, DOCK3, DPH1, DVL1, DVL3, EDN3, EEF1A2, EFNB1, EP300, EZH2, ACSL4, BPTF, FBN1, GPC4, FGD1, FGF3, FGF10, FGF12, FGFR1, FGFR3, FGFR2, FHL1,
FOXG1, FLI1, FLNA, MTOR, FZD2, GABRB2, GABRG2, GATA4, GDI1, GDNF, GJA1, GPC3, GLE1, GLI3, GP1BB, GRIN2D, H3-3A, HBA1, HBA2, HCFC1, HNRNPK, HRAS, IGBP1, KCNA2, KCNB1,
KCNH1, KIF11, KRAS, LETM1, LMNA, LRP2, LRP4, MECP2, MGAT2, KMT2A, ALDH6A1, MVK, MYH3, NF1, NFIB, NFIX, NONO, NOTCH2, NOTCH3, NPHP1, NRAS, NTRK2, ROR2, P4HB, PAFAH1B1,
PAK3, PAX3, PCNT, PDGFRB, PIK3CA, PRRX1, PPP1CB, PPP2R1A, PPP2R5D, PPP3CA, MAP2K1, MAP2K2, MASP1, PSMD12, PTCH1, PTEN, PTPN11, NECTIN1, PYCR1, RAF1, RASA2, RBBP8, DPF2, RET, RIT1,
RPL5, RPS6KA3, RPS19, RPS28, RRAS, RREB1, SC5D, SCN3A, SCN8A, SKI, SLC1A2, SMARCA2, SON, SOS1, SOS2, SOX5, STXBP1, SYP, TAF1, MAP3K7, TBX1, TCOF1, TFAP2B, TGFB2, TSPAN7,
TNNI2, TRIO, HIRA, UBE3A, UFD1, UMPS, NSD2, NELFA, WNT5A, YY1, YWHAE, YWHAG, ZNF711, ZNF41, ZNF148, BRPF1, AP3B2, MKKS, LZTR1, USP9X, SMC1A, NAA10, CUL4B, OFD1, PEX3,
CNTNAP1, EED, MPDZ, DPM1, SYNGAP1, SYNJ1, HERC1, PHOX2B, SEMA5A, FIBP, ARHGEF2, BUB3, TRIP13, SNAP29, EFTUD2, COG1, RECQL4, ECEL1, ARHGEF6, CHST3, ADAMTS2, POLR1C, SEC24C, SKIC3, CEP57,
SEMA3E, FRMPD4, ZEB2, SEC24D, WASHC5, AMMECR1, MED12, HUWE1, SF3B4, ZMPSTE24, CWC27, TRAIP, APC2, TUBB3, COLEC10, EBP, TBR1, PLK4, RAI1, KDM5B, SDCCAG8, MAPRE2, IFT27, MID2, POLR3A,
KPTN, IL1RAPL1, MAN1B1, MRAS, CNKSR2, TRAK1, TRIM32, CEP152, KDM1A, IQSEC2, SPART, PACS2, CAMTA1, SATB2, SZT2, SPECC1L, ADNP, AP4E1, SUZ12, KAT6B, ATP6V0A2, ORC6, KCNE5, FTSJ1, RAB3GAP2,
POLR1A, SIN3A, PARS2, NECAP1, SETBP1, AUTS2, KIFBP, ZBTB20, IFT172, B3GAT3, FBXL4, CYFIP2, FOXP1, BBS9, AHDC1, CCDC22, SETD2, PYCR2, DSE, SLC25A24, EFEMP2, SLC45A1, GMNN, WDPCP, POLR1D,
RLIM, ACTL6B, DYNC2LI1, OTUD6B, WWOX, BCL11A, TSPEAR, RIN2, TMCO1, PUS7, LZTFL1, MKS1, PHIP, SETD5, BBS7, ASXL2, CHD7, OSGEP, PACS1, CPAP, KMT2E, KLHL7, FAM20C, KIF15, ARID1B,
CHD8, ZSWIM6, BCORL1, STEEP1, SMOC1, NSD1, NXN, ARV1, TMEM237, UPF3B, COLEC11, PALB2, BBS10, ALG13, UBA5, DHDDS, CEP290, FBXO11, SLC19A3, ASXL3, SLC2A10, MED25, ARL6, ATRIP, RNF135,
SLC9A7, TSR2, HS6ST2, SLC39A13, BBIP1, CHST14, C12orf57, NUS1, RAB39B, TWIST2, TTC8, BBS5, DNAJC21, PTCHD1, A2ML1, GSC, CKAP2L, KCTD7, ESCO2, CFAP418, VPS13B, SPRED1, BBS12, ARX, POLR3H,
ARID2, LDHD, FLCN, JMJD1C, STAC3, EBF3, NALCN, SLC13A5, SH3PXD2B, ZNF81, HCN1, KIF7, DIPK1A, MYMK, USP27X, RNU4ATAC
